Organism: Homo sapiens
Source: Harmonizome dataset GO Biological Process Annotations 2023
Set type: biological process
Association: gene-biological process associations from curated gene annotations
Measurement: association by literature curation

Genes (19):
BMP2, BMP4, CITED1, FGF2, GATA3, GDNF, HOXA11, HOXD11, MYC, NPNT, PAX2, PAX8, PKD2, SALL1, SHH, SIX1, TCF21, WNT11, WT1

Gene set: ureteric bud morphogenesis
The process in which the ureteric bud is generated and organized. (Gene Ontology, GO_0060675)
Link: http://amigo.geneontology.org/amigo/term/GO_0060675
